Compound: compound 38 [PMID: 20817473]
Species: Homo sapiens
Database: Probes & Drugs

Targets (20):
- AURKA (aurora kinase A): inhibitor; biochemical pActivity 7.74
- AURKB (aurora kinase B): inhibitor; biochemical pActivity 7.35
- AURKC (aurora kinase C): inhibitor; biochemical pActivity 7.21
- CDC7 (cell division cycle 7): biochemical pActivity 5.71
- CHEK1 (checkpoint kinase 1): biochemical pActivity 5.79
- FGFR1 (fibroblast growth factor receptor 1): biochemical pActivity 7.85
- FLT4 (fms related receptor tyrosine kinase 4): biochemical pActivity 7.72
- INSR (insulin receptor): biochemical pActivity 5.15
- JAK2 (Janus kinase 2): biochemical pActivity 5.76
- JAK3 (Janus kinase 3): biochemical pActivity 5.43
- KDR (kinase insert domain receptor): biochemical pActivity 6.79
- KIT (KIT proto-oncogene, receptor tyrosine kinase): biochemical pActivity 7.46
- NTRK1 (neurotrophic receptor tyrosine kinase 1): biochemical pActivity 6.74
- PAK4 (p21 (RAC1) activated kinase 4): biochemical pActivity 6.34
- PDK1 (pyruvate dehydrogenase kinase 1): biochemical pActivity 6.12
- PRKACA (protein kinase cAMP-activated catalytic subunit alpha): biochemical pActivity 6.48
- PRKCB (protein kinase C beta): biochemical pActivity 5.92
- RET (ret proto-oncogene): biochemical pActivity 6.95
- STK26 (serine/threonine kinase 26): biochemical pActivity 6.38
- STK4 (serine/threonine kinase 4): inhibitor; biochemical pActivity 6.39
